Organism: Homo sapiens
Source: Orphanet rare diseases and associated genes

Associated genes (1):
- MTO1 (mitochondrial tRNA translation optimization 1): disease-causing germline mutation(s)

Disease: Mitochondrial hypertrophic cardiomyopathy with lactic acidosis due to MTO1 deficiency
A rare mitochondrial oxidative phosphorylation disorder with complex I and IV deficiency characterized by lactic acidosis, hypotonia, hypertrophic cardiomyopathy and global developmental delay. Other clinical features include feeding difficulties, failure to thrive, seizures, optic atrophy and ataxia.
Identifier: ORPHA:314637
Parent terms: is a Mitochondrial disease with hypertrophic cardiomyopathy; is a Mitochondrial disorder due to a defect in mitochondrial protein synthesis
